Organism: Homo sapiens
Source: Enrichr library DisGeNET
Set type: genes associated with a disease
Resource: https://www.disgenet.org

Genes (55):
- MT-TS2 (mitochondrially encoded tRNA serine 2 (AGU/C))
- POU3F4 (POU class 3 homeobox 4)
- MT-TW (mitochondrially encoded tRNA tryptophan)
- MT-TC (mitochondrially encoded tRNA cysteine)
- ACTG1 (actin gamma 1)
- MT-CO3 (mitochondrially encoded cytochrome c oxidase III)
- FGF3 (fibroblast growth factor 3)
- MT-ND6 (mitochondrially encoded NADH dehydrogenase 6)
- MYH9 (myosin heavy chain 9)
- WFS1 (wolframin ER transmembrane glycoprotein)
- SYNE4 (spectrin repeat containing nuclear envelope family member 4)
- MT-TS1 (mitochondrially encoded tRNA serine 1 (UCN))
- MYH14 (myosin heavy chain 14)
- MT-CO1 (mitochondrially encoded cytochrome c oxidase I)
- PRKCB (protein kinase C beta)
- GRXCR1 (glutaredoxin and cysteine rich domain containing 1)
- MT-CO2 (mitochondrially encoded cytochrome c oxidase II)
- MT-TF (mitochondrially encoded tRNA phenylalanine)
- MT-TK (mitochondrially encoded tRNA lysine)
- KCNQ4 (potassium voltage-gated channel subfamily Q member 4)
- TPRN (taperin)
- MT-TQ (mitochondrially encoded tRNA glutamine)
- MPZ (myelin protein zero)
- GJB6 (gap junction protein beta 6)
- TECTA (tectorin alpha)
- ALMS1 (ALMS1 centrosome and basal body associated protein)
- P2RX2 (purinergic receptor P2X 2)
- ATP1A2 (ATPase Na+/K+ transporting subunit alpha 2)
- SMC1A (structural maintenance of chromosomes 1A)
- MIR96 (microRNA 96)
- GJB2 (gap junction protein beta 2)
- MYO6 (myosin VI)
- OPA1 (OPA1 mitochondrial dynamin like GTPase)
- MT-ND5 (mitochondrially encoded NADH dehydrogenase 5)
- DPT (dermatopontin)
- COCH (cochlin)
- MT-CYB (mitochondrially encoded cytochrome b)
- MT-TL1 (mitochondrially encoded tRNA leucine 1 (UUA/G))
- GIPC3 (GIPC PDZ domain containing family member 3)
- TIMM8A (translocase of inner mitochondrial membrane 8A)
- PSIP1 (PC4 and SRSF1 interacting protein 1)
- MCM2 (minichromosome maintenance complex component 2)
- NLRP3 (NLR family pyrin domain containing 3)
- TMC1 (transmembrane channel like 1)
- GATA3 (GATA binding protein 3)
- MT-TV (mitochondrially encoded tRNA valine)
- DIAPH1 (diaphanous related formin 1)
- MT-ND1 (mitochondrially encoded NADH dehydrogenase 1)
- SEMA3D (semaphorin 3D)
- IARS2 (isoleucyl-tRNA synthetase 2, mitochondrial)
- MYO3A (myosin IIIA)
- MYO15A (myosin XVA)
- GSDME (gasdermin E)
- GJB3 (gap junction protein beta 3)
- ATP1A3 (ATPase Na+/K+ transporting subunit alpha 3)

Set: Progressive sensorineural hearing impairment
